RXFP1 (Homo sapiens): relations recorded in MSigDB transcription factor motif sets

RXFP1 has its expression controlled by FOXO4; POU2F1; SREBF1.